Gene list: nucleobase metabolic process
Species: Homo sapiens
Database: Harmonizome dataset GO Biological Process Annotations 2015
Description: The chemical reactions and pathways involving a nucleobase, a nitrogenous base that is a constituent of a nucleic acid, e.g. the purines: adenine, guanine, hypoxanthine, xanthine and the pyrimidines: cytosine, uracil, thymine. (Gene Ontology, GO_0009112)
Link: http://amigo.geneontology.org/amigo/term/GO:0009112
Set type: biological process

Genes (68):
ACP3 ADA ADA2 ADK ADSL ADSS1 ADSS2 AGXT2 ALDH6A1 AMPD1 AMPD2 AMPD3 APRT ATIC CAD CAT CDA CMPK1 CRMP1 DCK DCTD DGUOK DHODH DPYD DPYS
DPYSL2 DPYSL3 DPYSL4 DPYSL5 DUT GART GDA GMPR GMPR2 GMPS GPX1 HPRT1 IMPDH1 IMPDH2 MAPDA MAPK1 NT5C NT5C1A NT5C2 NT5C3A NT5E NT5M PAICS PFAS PNP
PPAT PRPS1 PRTFDC1 RRM1 SHMT1 TET2 TK1 TK2 TYMP TYMS UCK1 UCK2 UMPS UPB1 UPP1 UPP2 URAD XDH
